# negative regulation of bicellular tight junction assembly (GO:1903347)

Organism: Homo sapiens
Source: miEAA, GO Annotations mature

microRNAs (2):
- hsa-miR-105-5p
- hsa-miR-142-5p
